# deacetylase activity (GO:0019213)

Organism: Homo sapiens
Source: miEAA, GO Annotations indirect mature

microRNAs (143):
- hsa-miR-548t-5p
- hsa-miR-3681-3p
- hsa-miR-7977
- hsa-miR-302c-5p
- hsa-miR-17-5p
- hsa-miR-6808-3p
- hsa-miR-6852-5p
- hsa-miR-618
- hsa-miR-4786-3p
- hsa-miR-181c-5p
- hsa-miR-204-5p
- hsa-miR-1238-3p
- hsa-miR-4687-3p
- hsa-miR-4268
- hsa-miR-34a-3p
- hsa-miR-216a-5p
- hsa-miR-296-3p
- hsa-miR-4267
- hsa-miR-4638-3p
- hsa-miR-132-3p
- hsa-miR-378h
- hsa-miR-3127-3p
- hsa-miR-323a-5p
- hsa-miR-4695-5p
- hsa-miR-7974
- hsa-miR-4789-3p
- hsa-miR-1268b
- hsa-miR-23b-3p
- hsa-miR-142-5p
- hsa-miR-1306-5p
- hsa-let-7c-5p
- hsa-miR-24-3p
- hsa-miR-449a
- hsa-miR-548at-5p
- hsa-miR-1915-5p
- hsa-miR-373-3p
- hsa-miR-4528
- hsa-miR-217-5p
- hsa-miR-200a-3p
- hsa-miR-484
- hsa-miR-378d
- hsa-miR-126-3p
- hsa-miR-5585-3p
- hsa-miR-4433a-3p
- hsa-miR-124-3p
- hsa-miR-3163
- hsa-miR-504-5p
- hsa-miR-889-5p
- hsa-miR-487a-5p
- hsa-miR-665
- hsa-miR-4643
- hsa-miR-216a-3p
- hsa-miR-1470
- hsa-miR-1179
- hsa-miR-378a-3p
- hsa-miR-4292
- hsa-miR-1-3p
- hsa-miR-516b-5p
- hsa-miR-889-3p
- hsa-miR-191-5p
- hsa-miR-4768-3p
- hsa-miR-1299
- hsa-miR-4477a
- hsa-miR-526b-5p
- hsa-miR-4469
- hsa-miR-181b-5p
- hsa-miR-28-3p
- hsa-miR-9-5p
- hsa-miR-487b-5p
- hsa-miR-378f
- hsa-miR-375-3p
- hsa-miR-615-3p
- hsa-miR-1972
- hsa-miR-153-5p
- hsa-miR-7973
- hsa-miR-8062
- hsa-miR-138-5p
- hsa-miR-877-3p
- hsa-miR-548az-5p
- hsa-miR-199b-5p
- hsa-miR-422a
- hsa-miR-378i
- hsa-miR-941
- hsa-miR-520c-3p
- hsa-miR-141-3p
- hsa-miR-155-3p
- hsa-miR-670-3p
- hsa-miR-449b-5p
- hsa-miR-155-5p
- hsa-miR-133b
- hsa-miR-4690-5p
- hsa-miR-6791-5p
- hsa-miR-410-3p
- hsa-miR-502-5p
- hsa-let-7e-5p
- hsa-miR-488-3p
- hsa-miR-1277-5p
- hsa-miR-29c-3p
- hsa-miR-374b-3p
- hsa-miR-6736-3p
- hsa-miR-486-3p
- hsa-miR-5706
- hsa-miR-378e
- hsa-miR-190a-3p
- hsa-miR-335-5p
- hsa-miR-486-5p
- hsa-miR-3651
- hsa-miR-548c-3p
- hsa-miR-200c-3p
- hsa-miR-489-3p
- hsa-miR-1268a
- hsa-miR-4725-5p
- hsa-miR-128-3p
- hsa-miR-4782-5p
- hsa-miR-378b
- hsa-miR-181a-5p
- hsa-miR-1537-5p
- hsa-miR-548l
- hsa-miR-543
- hsa-miR-22-3p
- hsa-miR-331-3p
- hsa-miR-92a-3p
- hsa-miR-221-3p
- hsa-miR-3664-3p
- hsa-miR-4474-5p
- hsa-miR-5011-5p
- hsa-miR-4789-5p
- hsa-miR-192-5p
- hsa-miR-215-5p
- hsa-miR-378c
- hsa-miR-4252
- hsa-miR-548n
- hsa-miR-323a-3p
- hsa-miR-6841-3p
- hsa-miR-6756-3p
- hsa-miR-34a-5p
- hsa-miR-193b-3p
- hsa-miR-466
- hsa-miR-4668-3p
- hsa-miR-876-3p
- hsa-miR-199a-5p
- hsa-miR-660-3p
- hsa-miR-4667-3p
